Organism: Candida tropicalis MYA-3404
Source: Gene Ontology annotations
Aspect: molecular function
Further genes annotated only to more specific terms: 451
Evidence codes: IEA electronic annotation

Genes annotated directly: enables, IEA (341):
ADH1, ADH2, ADH4, ADH5, ADP1, AFG3, ALA1, APG7, ARD, ARG5,6, ARH2, ARO1, ATM1, ATP2, AYR1, AYR2, CAF16, CCC2, CDC47, CDC48, CDC6, CDC60, CDR2, CDR4, CEF3,
CIP1, CRP1, CTF18, CTRG_00093, CTRG_00196, CTRG_00251, CTRG_00286, CTRG_00430, CTRG_00456, CTRG_00475, CTRG_00503, CTRG_00534, CTRG_00580, CTRG_00620, CTRG_00638, CTRG_00657, CTRG_00667, CTRG_00753, CTRG_00754, CTRG_00760, CTRG_00789, CTRG_00847, CTRG_00858, CTRG_01002, CTRG_01015,
CTRG_01094, CTRG_01134, CTRG_01154, CTRG_01205, CTRG_01254, CTRG_01344, CTRG_01350, CTRG_01398, CTRG_01539, CTRG_01542, CTRG_01543, CTRG_01555, CTRG_01556, CTRG_01558, CTRG_01565, CTRG_01586, CTRG_01595, CTRG_01653, CTRG_01704, CTRG_01751, CTRG_01752, CTRG_01782, CTRG_01788, CTRG_01886, CTRG_01888,
CTRG_01905, CTRG_01907, CTRG_01910, CTRG_01943, CTRG_01998, CTRG_02037, CTRG_02082, CTRG_02127, CTRG_02150, CTRG_02264, CTRG_02267, CTRG_02319, CTRG_02323, CTRG_02384, CTRG_02448, CTRG_02478, CTRG_02517, CTRG_02518, CTRG_02523, CTRG_02526, CTRG_02532, CTRG_02576, CTRG_02601, CTRG_02606, CTRG_02609,
CTRG_02620, CTRG_02662, CTRG_02677, CTRG_02736, CTRG_02758, CTRG_02777, CTRG_02788, CTRG_02797, CTRG_02798, CTRG_02838, CTRG_02839, CTRG_02971, CTRG_02993, CTRG_03001, CTRG_03034, CTRG_03097, CTRG_03131, CTRG_03204, CTRG_03209, CTRG_03229, CTRG_03240, CTRG_03319, CTRG_03437, CTRG_03507, CTRG_03526,
CTRG_03581, CTRG_03731, CTRG_03763, CTRG_03773, CTRG_03774, CTRG_03800, CTRG_03872, CTRG_03879, CTRG_03881, CTRG_03927, CTRG_03959, CTRG_04038, CTRG_04115, CTRG_04178, CTRG_04207, CTRG_04278, CTRG_04290, CTRG_04294, CTRG_04328, CTRG_04333, CTRG_04449, CTRG_04450, CTRG_04459, CTRG_04482, CTRG_04500,
CTRG_04509, CTRG_04518, CTRG_04591, CTRG_04642, CTRG_04682, CTRG_04696, CTRG_04712, CTRG_04714, CTRG_04749, CTRG_04758, CTRG_04789, CTRG_04791, CTRG_04844, CTRG_04849, CTRG_04880, CTRG_04914, CTRG_04931, CTRG_04991, CTRG_05017, CTRG_05023, CTRG_05050, CTRG_05072, CTRG_05125, CTRG_05127, CTRG_05159,
CTRG_05197, CTRG_05269, CTRG_05318, CTRG_05319, CTRG_05322, CTRG_05330, CTRG_05353, CTRG_05359, CTRG_05402, CTRG_05423, CTRG_05426, CTRG_05498, CTRG_05626, CTRG_05646, CTRG_05728, CTRG_05758, CTRG_05902, CTRG_05960, CTRG_05989, CTRG_06020, CTRG_06031, CTRG_06068, CTRG_06082, CTRG_06108, CTRG_06122,
DAO1, DED81, DLH1, DPS1-1, ELF1, ENA2, ERG26, ERG27, ETR1, FAS2, FDH1, FDH3, FMA1, FOX2, FRS1, FRS2, GAL10, GAL102, GBP2, GCN20, GDH2, GDH3, GLN4, GND1, GPD1,
GPD2, GRE2, GRP1, GRS1, GUS1, HOM2, HOM6, HPD1, HSP104, HSP78, HST6, IFE1, IFE2, IFG3, IFM3, IFR2, ILS1, INO1, KRE30, KRS1, KSR1, LHP1, LSC1, LYS9, MAE1,
MCM3, MDH1, MDH1-1, MDH1-3, MDL1, MDL2, MDN1, MES1, MET1, MET8, MIS11, MODF, MRF1, MSF1, MSK1, MSM1, MST1, MSW1, NAB3, NAM2, NOP13, NOP15, NOP4, NOP6, NOP8,
NOT4, NPL3, NRP1, ORC1, ORC4, PEX1, PEX6, PIF1, PIM1, PIN4, PMA1, PMC1, PMR1, POL1, POL2, POL3, PR26, PRO3, PRS, PRT1, PXA1, PXA2, RAD14, RAD51, REV3,
RFC1, RFC2, RFC5, RIX7, RLI1, ROA1, RPB4, RPT1, RPT2, RPT4, RPT5, RPT6, RRP6, RVB2, SBP1, SEC18, SER33, SES1, SNQ2, SOU1, SPS20, SRP101, SRP54, TDH3, THS1,
TIF3, TIF35, TYR1, TYS1, UBA1, UBA2, UBA4, VAS1, VPS4, WHI3, WRS1, XYL2, YIM1, YOR1, YTA6, ZWF1

GO term: nucleotide binding
Binding to a nucleotide, any compound consisting of a nucleoside that is esterified with (ortho)phosphate or an oligophosphate at any hydroxyl group on the ribose or deoxyribose.
Identifier: GO:0000166
Parent terms: is a nucleoside phosphate binding; is a heterocyclic compound binding
Child terms with annotated genes: purine nucleotide binding (548); ribonucleotide binding (534); flavin adenine dinucleotide binding (33)
